Organism: Rattus norvegicus
Source: miEAA, GO Annotations indirect mature

microRNAs (1):
rno-miR-127-3p

microRNA set: isotype switching to IgE isotypes (GO:0048289)
